prune belly syndrome
Xenopus laevis, Alliance of Genome Resources disease annotations

A syndrome that is characterized by megacystis with disorganized detrusor muscle, cryptorchidism, and thin abdominal musculature with overlying lax skin and that has material basis in homozygous mutation in the CHRM3 gene on chromosome 1q43.

Identifier: DOID:0060889
Synonyms: abdominal muscle deficiency syndrome; absence of abdominal muscles with urinary tract abnormality and cryptorchidism; congenital absence of the abdominal muscles; Eagle-Barrett syndrome; EGBRS; Obrinsky syndrome
Parent terms: is a autosomal recessive disease; is a syndrome; is a Multiple Abnormalities
Evidence codes: IEA electronic annotation

Associated genes (1):
- chrm3.L (cholinergic receptor, muscarinic 3 L homeolog): implicated via orthology, IEA based on CHRM3 (Hsa)
